Organism: Mus musculus
Source: Alliance of Genome Resources curated wild-type expression
Aspect: anatomical structure

Genes expressed here (170):
- Adamts12: (TS23, RNA in situ) PMID:21267068
- Adgra1: (TS23, RNA in situ) PMID:21267068
- Alcam (activated leukocyte cell adhesion molecule): (TS21, RNA in situ) PMID:10906467; (TS23, RNA in situ) PMID:10906467; 3 more
- Alx3: (TS23, RNA in situ) PMID:21267068
- Anxa4: (TS21, immunohistochemistry) PMID:8744441; (TS20, immunohistochemistry) PMID:8744441
- App: (TS20, immunohistochemistry) PMID:8207383; (TS21, immunohistochemistry) PMID:8207383
- Arf4: (TS23, RNA in situ) PMID:21267068
- Arhgdig: (TS23, RNA in situ) PMID:21267068
- Arx (aristaless related homeobox): (TS23, RNA in situ) PMID:21267068; (TS21, immunohistochemistry) PMID:14992814
- Asb4: (TS23, RNA in situ) PMID:21267068
- Asns: (TS23, RNA in situ) PMID:21267068
- Bcs1l: (TS20, immunohistochemistry) PMID:17049929; (TS21, immunohistochemistry) PMID:17049929
- Bmp1: (TS20, RNA in situ) PMID:7798260
- Bmp6: (TS20, RNA in situ) PMID:8050356
- Cacna1h: (TS20, RNA in situ) PMID:19026994
- Capn2 (calpain 2): (TS23, RNA in situ) PMID:21267068
- Cbln1: (TS20, RNA in situ) PMID:36395107; (TS20, immunohistochemistry) PMID:36395107
- Ccdc3 (coiled-coil domain containing 3): (TS23, RNA in situ) PMID:21267068
- Cd47: (TS23, RNA in situ) PMID:21267068
- Cdh2: (TS20, immunohistochemistry) PMID:9240562
- Cdh6: (TS20, RNA in situ) PMID:9126293; (TS20, RNA in situ) PMID:9675053
- Cfap126: (TS23, RNA in situ) PMID:21267068
- Cfap44: (TS23, RNA in situ) PMID:21267068
- Cntn2: (TS21, immunohistochemistry) PMID:40580015; (TS21, immunohistochemistry) PMID:8089271; 3 more
- Cobl (cordon-bleu WH2 repeat): (TS20, knock-in reporter) PMID:14512015; (TS20, knock-in reporter) PMID:7586755
- Col2a1: (TS23, RNA in situ) PMID:21267068
- Col4a5: (TS23, RNA in situ) PMID:21267068
- Col8a1: (TS23, RNA in situ) PMID:21267068
- Corin: (TS23, RNA in situ) PMID:21267068
- Cp: (TS23, RNA in situ) PMID:21267068
- Crabp2: (TS22, RNA in situ) PMID:10449983
- Crim1: (TS21, RNA in situ) PMID:10642437
- Cxcl2: (TS21, immunohistochemistry) PMID:11444905
- Cxcr2 (C-X-C motif chemokine receptor 2): (TS21, immunohistochemistry) PMID:11444905
- Dcn: (TS22, RNA in situ) PMID:7961765
- Dipk2a: (TS21, RNA in situ) PMID:18651652
- Dmd: (TS20, RNA in situ) PMID:7987307; (TS20, RNA in situ) PMID:8589441
- Dnah2: (TS23, RNA in situ) PMID:21267068
- Dnah9: (TS23, RNA in situ) PMID:21267068
- Dtx4: (TS23, RNA in situ) PMID:21267068
- Efnb1: (TS22, RNA in situ) PMID:7649373; (TS21, RNA in situ) PMID:7649373; 1 more
- Efnb3 (ephrin B3): (TS20, RNA in situ) PMID:8808709; (TS20, RNA in situ) PMID:9484836
- Emp3: (TS20, immunohistochemistry) PMID:9204931
- Enpp2: (TS20, RNA in situ) PMID:10473125; (TS22, RNA in situ) PMID:10473125
- Epha3: (TS23, RNA in situ) PMID:21267068
- Ephb1: (TS23, RNA in situ) PMID:21267068
- Eya1: (TS20, RNA in situ) PMID:9006082
- Fam167a: (TS23, RNA in situ) PMID:21267068
- Fgf1 (fibroblast growth factor 1): (TS23, RNA in situ) PMID:21267068
- Fgf12: (TS20, RNA in situ) PMID:9232594
- Fgfbp3: (TS23, RNA in situ) PMID:21267068
- Fgfr3: (TS20, RNA in situ) PMID:8432397
- Foxa1: (TS26, immunohistochemistry) PMID:15567715; (TS23, immunohistochemistry) PMID:15567715; 1 more
- Foxa2: (TS23, immunohistochemistry) PMID:15567715; (TS20, RNA in situ) PMID:8787761; 6 more
- Foxj1: (TS23, RNA in situ) PMID:21267068
- Frem2: (TS23, RNA in situ) PMID:21267068
- Fstl1 (follistatin-like 1): (TS22, RNA in situ) PMID:19595790; (TS20, RNA in situ) PMID:19595790; 1 more
- Garem1: (TS23, RNA in situ) PMID:21267068
- Gli1: (TS20, RNA in situ) PMID:8787761
- Glis3: (TS23, RNA in situ) PMID:21267068
- Gns: (TS23, RNA in situ) PMID:21267068; (TS22, RNA in situ) PMID:20503373
- Gpr37: (TS23, RNA in situ) PMID:21267068
- Grem2: (TS20, knock-in reporter) PMID:9639362
- Hes1: (TS23, RNA in situ) PMID:21267068; (TS20, immunohistochemistry) PMID:23134481; 1 more
- Hes3: (TS20, RNA in situ) PMID:9152013; (TS21, RNA in situ) PMID:9152013
- Ifitm1: (TS22, knock-in reporter) PMID:23115618; (TS21, knock-in reporter) PMID:23115618; 1 more
- Il1rapl2: (TS20, RNA in situ) PMID:11587848
- Isl2: (TS23, RNA in situ) PMID:21267068
- Itgb1: (TS23, RNA in situ) PMID:21267068
- Jhy: (TS23, RNA in situ) PMID:21267068
- Kcne5: (TS20, RNA in situ) PMID:10493825
- Kcnj16: (TS23, RNA in situ) PMID:21267068
- Kif27: (TS23, RNA in situ) PMID:21267068
- Kitl: (TS20, immunohistochemistry) PMID:10364428; (TS20, RNA in situ) PMID:7541320; 2 more
- Klf15 (Kruppel-like transcription factor 15): (TS20, RNA in situ) PMID:15953540
- L1cam: (TS20, immunohistochemistry) PMID:8875322
- Lama3: (TS23, RNA in situ) PMID:21267068
- Lamc1: (TS20, RNA in situ) PMID:8359228
- Lamp5: (TS23, RNA in situ) PMID:21267068
- Lmx1b: (TS20, knock-in reporter) PMID:15562281; (TS23, knock-in reporter) PMID:15562281; 2 more
- Lrp1b: (TS23, RNA in situ) PMID:21267068
- Lrrk2: (TS20, RNA in situ) PMID:20403420
- Mc1r: (TS23, immunohistochemistry) PMID:29316344
- Metrnl (meteorin, glial cell differentiation regulator-like): (TS23, RNA in situ) PMID:21267068
- Mid1ip1: (TS22, RNA in situ) PMID:15070402
- Mir9-1: (TS20, RNA in situ) PMID:23134481
- Mir9-2: (TS20, RNA in situ) PMID:23134481
- Mmp11: (TS20, RNA in situ) PMID:7743938; (TS23, RNA in situ) PMID:21267068
- Mtss2: (TS23, RNA in situ) PMID:21267068; (TS20, RNA in situ) PMID:21406566; 2 more
- Ncam1: (TS20, immunohistochemistry) PMID:1769342
- Ndfip1: (TS20, immunohistochemistry) PMID:30893602
- Ndufa13: (TS21, immunohistochemistry) PMID:17049929
- Nedd4: (TS20, RNA in situ) PMID:36002265
- Nedd4l: (TS20, RNA in situ) PMID:36002265
- Nefm: (TS20, immunohistochemistry) PMID:1769342
- Nes: (TS20, immunohistochemistry) PMID:7956838; (TS21, immunohistochemistry) PMID:8161459
- Neurog3: (TS23, RNA in situ) PMID:21267068
- Npr3: (TS20, RNA in situ) PMID:19243017
- Nr2f1: (TS21, RNA in situ) PMID:8804707
- Nr2f2: (TS21, RNA in situ) PMID:8804707
- Nrcam: (TS24, immunohistochemistry) PMID:11329126; (TS20, immunohistochemistry) PMID:11329126; 1 more
- Nrp1: (TS20, immunohistochemistry) PMID:8575331; (TS21, RNA in situ) PMID:8748368; 2 more
- Nrp2: (TS20, RNA in situ) PMID:11688557; (TS21, RNA in situ) PMID:12210140
- Ntn1: (TS21, RNA in situ) PMID:16510500; (TS21, RNA in situ) PMID:12798294; 6 more
- Nutf2: (TS23, RNA in situ) PMID:21267068
- Ostf1: (TS23, knock-in reporter) PMID:28936620; (TS22, knock-in reporter) PMID:28936620
- P3h3: (TS20, RNA in situ) PMID:18798549
- P4ha3 (procollagen-proline, 2-oxoglutarate 4-dioxygenase (proline 4-hydroxylase), alpha polypeptide III): (TS23, RNA in situ) PMID:21267068
- Pam: (TS23, RNA in situ) PMID:21267068
- Pcdh15 (protocadherin 15): (TS22, RNA in situ) PMID:11429292
- Pcp4 (Purkinje cell protein 4): (TS20, RNA in situ) PMID:12609609
- Pdgfc: (TS22, immunohistochemistry) PMID:11744381
- Pgrmc1: (TS21, RNA in situ) PMID:12210140; (TS20, RNA in situ) PMID:12210140
- Pirt: (TS21, RNA in situ) PMID:16139508
- Plat: (TS21, RNA in situ) PMID:7743938
- Plce1 (phospholipase C, epsilon 1): (TS23, RNA in situ) PMID:21267068
- Prdx6: (TS23, RNA in situ) PMID:21267068
- Prom1: (TS20, RNA in situ) PMID:19243017
- Ptch1: (TS20, RNA in situ) PMID:8787761
- Ptgfrn: (TS23, RNA in situ) PMID:21267068
- Qpct: (TS23, RNA in situ) PMID:21267068
- Rfesd: (TS21, immunohistochemistry) PMID:17049929; (TS20, immunohistochemistry) PMID:17049929
- Rfx2: (TS23, RNA in situ) PMID:21267068
- Rhob: (TS23, RNA in situ) PMID:21267068
- Rian (RNA imprinted and accumulated in nucleus): (TS20, RNA in situ) PMID:19194500
- Ric8b: (TS20, knock-in reporter) PMID:32392211
- Robo3: (TS20, immunohistochemistry) PMID:28780049
- Rtn4: (TS22, immunohistochemistry) PMID:28543060; (TS21, immunohistochemistry) PMID:28543060; 1 more
- Serinc5: (TS23, RNA in situ) PMID:21267068
- Sh2d4a: (TS23, RNA in situ) PMID:21267068
- Shh: (TS20, immunohistochemistry) PMID:21674568; (TS20, immunohistochemistry) PMID:21664576; 8 more
- Shisa6: (TS23, RNA in situ) PMID:21267068
- Sirpa: (TS23, RNA in situ) PMID:21267068
- Slc14a1: (TS23, RNA in situ) PMID:21267068
- Slc1a3: (TS21, RNA in situ) PMID:9364068; (TS23, immunohistochemistry) PMID:9364068; 2 more
- Slc4a4 (solute carrier family 4 (anion exchanger), member 4): (TS23, RNA in situ) PMID:21267068
- Slit1: (TS21, RNA in situ) PMID:10433822; (TS20, RNA in situ) PMID:19258013
- Slit2: (TS20, RNA in situ) PMID:10349621; (TS21, RNA in situ) PMID:10433822; 2 more
- Slit3 (slit guidance ligand 3): (TS20, RNA in situ) PMID:10349621; (TS21, RNA in situ) PMID:10433822
- Smad3: (TS20, RNA in situ) PMID:11231077
- Smarca1: (TS23, RNA in situ) PMID:21267068
- Sorcs2: (TS20, RNA in situ) PMID:11165493; (TS23, RNA in situ) PMID:21267068; 1 more
- Sparc: (TS25, immunohistochemistry) PMID:18366138; (TS21, immunohistochemistry) PMID:18366138
- Spire2: (TS23, RNA in situ) PMID:21267068
- Spon1: (TS20, RNA in situ) PMID:8221886
- Srgap2: (TS21, RNA in situ) PMID:19137586; (TS20, RNA in situ) PMID:19137586
- Srgap3: (TS20, RNA in situ) PMID:19137586; (TS21, RNA in situ) PMID:19137586
- Stam2: (TS26, knock-in reporter) PMID:22143071; (TS20, knock-in reporter) PMID:22143071; 6 more
- Stra6: (TS20, RNA in situ) PMID:9203140
- Sulf1: (TS20, immunohistochemistry) PMID:17593974; (TS20, RNA in situ) PMID:19258013; 3 more
- Sulf2: (TS23, knock-in reporter) PMID:17116694; (TS20, RNA in situ) PMID:20503373; 2 more
- Tgfb2: (TS20, RNA in situ) PMID:1707784
- Tgfbr2: (TS20, RNA in situ) PMID:8541216
- Th: (TS23, RNA in situ) PMID:21267068
- Tm4sf1: (TS23, RNA in situ) PMID:21267068
- Tmem254: (TS23, RNA in situ) PMID:21267068
- Tmem59 (transmembrane protein 59): (TS23, RNA in situ) PMID:21267068
- Tmtc4: (TS20, RNA in situ) PMID:19243017
- Tpbg: (TS23, RNA in situ) PMID:21267068
- Trim9: (TS22, RNA in situ) PMID:11960705; (TS23, RNA in situ) PMID:11960705
- Tspan11: (TS23, RNA in situ) PMID:21267068
- Unc45a: (TS23, RNA in situ) PMID:21267068
- Uqcrc1: (TS21, immunohistochemistry) PMID:17049929
- Utrn: (TS20, RNA in situ) PMID:7987307; (TS20, RNA in situ) PMID:8589441; 1 more
- Vdac1: (TS21, immunohistochemistry) PMID:17049929; (TS20, immunohistochemistry) PMID:17049929
- Vip: (TS20, immunohistochemistry) PMID:9927324
- Vtn: (TS23, RNA in situ) PMID:21267068
- Wipi1: (TS23, RNA in situ) PMID:21267068
- Wnt4: (TS21, RNA in situ) PMID:15950605; (TS20, RNA in situ) PMID:15950605
- Wt1: (TS21, RNA in situ) PMID:8382938

Structure: spinal cord floor plate
Identifier: EMAPA:17578
Parent terms: is a floor plate; part of spinal cord
